Organism: Danio rerio
Source: ZFIN single-gene phenotypes, by affected structure or process
Aspect: biological process

Genes whose perturbation gives this phenotype (87):
- bmpr2a (bone morphogenetic protein receptor type 2a): (disrupted) s843Tg + MO3-bmpr2a ZDB-PUB-110602-1; (disrupted) WT + MO3-bmpr2a ZDB-PUB-110602-1; (disrupted) WT + MO4-bmpr2a ZDB-PUB-110602-1
- pald1b (phosphatase domain containing paladin 1b): (decreased process quality) s843Tg + MO1-pald1b ZDB-PUB-120223-2
- fermt2 (FERM domain containing kindlin 2): (disrupted) s843Tg + MO1-fermt2 + MO2-fermt2 ZDB-PUB-110317-35
- plcg1 (phospholipase C, gamma 1): (disrupted) plcg1<rj100/rj100> (TU) ZDB-PUB-121214-3; (disrupted) plcg1<hi2335Tg/hi2335Tg> ZDB-PUB-090407-3; (arrested) plcg1<y13/y13>; y1Tg ZDB-PUB-090310-21; 5 more
- pld1a (phospholipase D1a): (disrupted) zn1Tg + MO1-pld1a ZDB-PUB-090429-1; (disrupted) WT + MO1-pld1a + MO2-pld1a ZDB-PUB-090429-1; (disrupted) y1Tg + MO2-pld1a ZDB-PUB-090429-1; 2 more
- phkg1a (phosphorylase kinase, gamma 1a (muscle)): (decreased process quality) y1Tg + MO1-phkg1a ZDB-PUB-120105-66
- cds2 (CDP-diacylglycerol synthase (phosphatidate cytidylyltransferase) 2): (disrupted) y1Tg + MO2-cds2 ZDB-PUB-120601-4; (disrupted) cds2<y54/y54>; y1Tg ZDB-PUB-120601-4
- rps29 (ribosomal protein S29): (disrupted) rps29<hi2903Tg/hi2903Tg> ZDB-PUB-090407-3
- iqsec1b (IQ motif and Sec7 domain ArfGEF 1b): (disrupted) y1Tg + MO2-iqsec1b + MO4-tp53 ZDB-PUB-140502-12; (disrupted) y1Tg + MO1-iqsec1b + MO4-tp53 ZDB-PUB-140502-12
- mir2188 (microRNA 2188): (disrupted) s843Tg + MO1-mir2188 ZDB-PUB-120706-22
- fbxw7 (F-box and WD repeat domain containing 7): (disrupted) s843Tg + MO4-fbxw7 ZDB-PUB-130405-22; (disrupted) WT + MO2-fbxw7 ZDB-PUB-120807-16; (disrupted) s843Tg + MO2-fbxw7 ZDB-PUB-120807-16; 3 more
- ano6 (anoctamin 6): (process quality) zf565Tg + MO2-ano6 ZDB-PUB-141112-7
- plekhg5a (pleckstrin homology domain containing, family G (with RhoGef domain) member 5a): (disrupted) zf528Tg + MO1-plekhg5a ZDB-PUB-080902-29; (disrupted) y1Tg + MO3-plekhg5a ZDB-PUB-081001-19
- vegfc (vascular endothelial growth factor c): (disrupted) y1Tg/y1Tg + MO1-vegfc ZDB-PUB-111027-31; (disrupted) vegfc<um18/um18>; y1Tg/y1Tg ZDB-PUB-130322-28
- rspo1 (R-spondin 1): (disrupted) y1Tg/y1Tg + MO3-rspo1 ZDB-PUB-111027-31; (disrupted) rspo1<y135/y135>; y1Tg/y1Tg ZDB-PUB-111027-31
- etsrp (ETS1-related protein): (disrupted) WT + MO3-etsrp ZDB-PUB-061205-18; (disrupted) etsrp<y11/y11> ZDB-PUB-111027-31
- dll4 (delta like canonical Notch ligand 4): (process quality) y1Tg + MO7-dll4 ZDB-PUB-121102-21; (disrupted) WT + MO2-dll4 ZDB-PUB-130322-28
- tnfrsf21 (tumor necrosis factor receptor superfamily, member 21): (decreased process quality) s843Tg + MO1-tnfrsf21 ZDB-PUB-120223-2
- sdf4 (stromal cell derived factor 4): (process quality) zf565Tg + MO2-sdf4 ZDB-PUB-141112-7
- e2f7 (E2F transcription factor 7): (process quality) s843Tg + MO1-e2f7 ZDB-PUB-120822-27
- pappa2 (pappalysin 2): (disrupted) y1Tg + MO2-pappa2 + MO4-tp53 ZDB-PUB-140923-23; (disrupted) y1Tg + MO1-pappa2 + MO4-tp53 ZDB-PUB-140923-23
- drosha (drosha ribonuclease III): (disrupted) s843Tg + MO2-drosha ZDB-PUB-180118-15; (disrupted) s843Tg + MO1-drosha + MO2-drosha ZDB-PUB-180118-15; (disrupted) s843Tg + MO1-drosha ZDB-PUB-180118-15
- iqsec1a (IQ motif and Sec7 domain ArfGEF 1a): (disrupted) y1Tg + MO1-iqsec1a + MO4-tp53 ZDB-PUB-140502-12; (disrupted) y1Tg + MO2-iqsec1a + MO4-tp53 ZDB-PUB-140502-12
- vap (vascular associated protein): (disrupted) y1Tg + MO2-vap ZDB-PUB-120419-1
- gna13b (G protein subunit alpha 13b): (process quality) WT + MO3-gna13b ZDB-PUB-101201-39; (process quality) WT + MO2-gna13b ZDB-PUB-101201-39
- cds1 (CDP-diacylglycerol synthase 1): (disrupted) y1Tg + MO1-cds1 ZDB-PUB-120601-4
- ftr82 (finTRIM family, member 82): (disrupted) la116Tg + MO1-ftr82 ZDB-PUB-170119-3; (disrupted) la116Tg + MO2-ftr82 ZDB-PUB-170119-3
- tspan5b (tetraspanin 5b): (decreased process quality) s843Tg + MO1-tspan5b ZDB-PUB-120223-2
- tek (TEK tyrosine kinase, endothelial): (delayed) tek<bns401/+> + MO1-tek ZDB-PUB-201002-55
- pdcl3 (phosducin-like 3): (decreased occurrence) y1Tg + MO1-pdcl3 ZDB-PUB-150611-8
- brcc3 (BRCA1/BRCA2-containing complex, subunit 3): (disrupted) zf531Tg + MO2-brcc3 ZDB-PUB-110602-25
- amot (angiomotin): (disrupted) zf528Tg + MO2-amot ZDB-PUB-080902-29; (disrupted) y1Tg + MO1-amot ZDB-PUB-081001-19
- hoxd4a (homeobox D4a): (disrupted) y1Tg + MO1-hoxd4a ZDB-PUB-130416-9
- vhl (von Hippel-Lindau tumor suppressor): (increased occurrence) vhl<hu2117/hu2117>; sh144Tg ZDB-PUB-200422-106; (increased occurrence) vhl<hu2081/+>; vhl<hu2117/+>; s843Tg ZDB-PUB-100330-19; (increased occurrence) vhl<hu2081/+>; vhl<hu2117/+> ZDB-PUB-100330-19; 2 more
- kdrl (kinase insert domain receptor like): (disrupted) kdrl<um19/um19>; y1Tg ZDB-PUB-090310-21; (disrupted) kdrl<y17/+>; y1Tg/y1Tg ZDB-PUB-130322-28; (disrupted) kdrl<um6/um6>; y1Tg ZDB-PUB-090310-21; 6 more
- sars1 (seryl-tRNA synthetase 1): (increased occurrence) sars1<s277/s277>; s843Tg ZDB-PUB-090511-23
- amotl2a (angiomotin like 2a): (disrupted) y1Tg + MO1-amotl2a ZDB-PUB-111011-1
- igf2a (insulin like growth factor 2a): (disrupted) y1Tg + MO1-igf2a ZDB-PUB-090921-16
- wnk1b (WNK lysine deficient protein kinase 1b): (process quality) WT + MO4-wnk1b ZDB-PUB-140830-2
- wnt5b (wingless-type MMTV integration site family, member 5b): (disrupted) y1Tg + MO4-wnt5b ZDB-PUB-080922-12; (disrupted) wnt5b<ti265/ti265>; y1Tg ZDB-PUB-080922-12
- uqcrb (ubiquinol-cytochrome c reductase binding protein): (disrupted) y1Tg + MO1-uqcrb ZDB-PUB-130313-13
- plekhg5b (pleckstrin homology domain containing, family G (with RhoGef domain) member 5b): (disrupted) y1Tg + MO1-plekhg5b ZDB-PUB-081001-19
- tp53 (tumor protein p53): (increased occurrence) tp53<zdf1/zdf1> ZDB-PUB-130422-3
- slc2a1b (solute carrier family 2 member 1b): (process quality) zf565Tg + MO3-slc2a1b ZDB-PUB-141112-7
- itga2b (integrin subunit alpha 2b): (disrupted) y7Tg + MO4-itga2b ZDB-PUB-090828-16
- oxtra (oxytocin receptor a): (decreased occurrence) s896Tg + MO1-oxtra ZDB-PUB-111027-47
- nrp1a (neuropilin 1a): (disrupted) WT + MO1-nrp1a ZDB-PUB-070820-12
- flt4 (fms related receptor tyrosine kinase 4): (disrupted) y1Tg/y1Tg + MO1-flt4 ZDB-PUB-111027-31; (process quality) WT + MO3-flt4 ZDB-PUB-140830-2
- bmpr2b (bone morphogenetic protein receptor type 2b): (disrupted) s843Tg + MO3-bmpr2b ZDB-PUB-110602-1; (disrupted) WT + MO4-bmpr2b ZDB-PUB-110602-1; (disrupted) WT + MO3-bmpr2b ZDB-PUB-110602-1
- arhgef7b (Rho guanine nucleotide exchange factor 7b): (disrupted) arhgef7b<m292/m292>; la116Tg ZDB-PUB-120727-28
- e2f8 (E2F transcription factor 8): (process quality) s843Tg + MO1-e2f8 ZDB-PUB-120822-27
- vegfab (vascular endothelial growth factor Ab): (process quality) vegfab<bns92/bns92> ZDB-PUB-160826-7; (disrupted) y1Tg + MO1-vegfab ZDB-PUB-070820-9; (disrupted) y1Tg + MO2-vegfab ZDB-PUB-070820-9
- oxt (oxytocin): (decreased occurrence) s896Tg + MO2-oxt ZDB-PUB-111027-47
- ube3d (ubiquitin protein ligase E3D): (increased process quality) pku6Tg; y1Tg + MO1-ube3d (TU) ZDB-PUB-200403-152
- slc2a1a (solute carrier family 2 member 1a): (process quality) zf565Tg + MO4-slc2a1a ZDB-PUB-141112-7
- meis1b (Meis homeobox 1 b): (disrupted) WT + MO2-meis1b ZDB-PUB-080801-2
- tbx16 (T-box transcription factor 16): (disrupted) tbx16<hi3714Tg/hi3714Tg> ZDB-PUB-090407-3
- cald1b (caldesmon 1b): (disrupted) WT + MO2-cald1b ZDB-PUB-091101-16; (disrupted) WT + MO1-cald1b ZDB-PUB-091101-16
- hspg2 (heparan sulfate proteoglycan 2): (disrupted) y1Tg + MO1-hspg2 ZDB-PUB-080429-1; (disrupted) zn1Tg + MO1-hspg2 ZDB-PUB-080429-1; (disrupted) zn1Tg + MO1-hspg2 ZDB-PUB-090511-20; 3 more
- tinagl1 (tubulointerstitial nephritis antigen-like 1): (delayed) y1Tg + MO1-tinagl1 + MO4-tp53 ZDB-PUB-101122-24; (delayed) y1Tg + MO1-tinagl1 ZDB-PUB-101122-24
- ntn1a (netrin 1a): (disrupted) y1Tg + MO2-ntn1a ZDB-PUB-060703-18
- ackr3b (atypical chemokine receptor 3b): (disrupted) WT + MO1-ackr3b + MO2-ackr3b ZDB-PUB-071001-17
- krit1 (KRIT1 ankyrin repeat containing): (process quality) y1Tg + MO1-krit1 + MO2-krit1 (AB) ZDB-PUB-101018-2; (process quality) krit1<ty219c/ty219c>; y1Tg (AB) ZDB-PUB-101018-2
- elmo1 (engulfment and cell motility 1 (ced-12 homolog, C. elegans)): (disrupted) AB + MO2-elmo1 ZDB-PUB-100518-16; (disrupted) y1Tg + MO2-elmo1 ZDB-PUB-100518-16
- wnk1a (WNK lysine deficient protein kinase 1a): (process quality) WT + MO1-wnk1a ZDB-PUB-140830-2
- prkd1 (protein kinase D1): (decreased process quality) y1Tg + MO1-prkd1 (AB) ZDB-PUB-130805-28; (decreased process quality) y1Tg + MO2-prkd1 (AB) ZDB-PUB-130805-28
- vegfaa (vascular endothelial growth factor Aa): (process quality) s843Tg + MO1-vegfaa ZDB-PUB-120822-27; (disrupted) WT + MO1-vegfaa ZDB-PUB-121214-3; (disrupted) y1Tg + MO3-vegfaa ZDB-PUB-120601-4
- mcamb (melanoma cell adhesion molecule b): (arrested) WT + MO3-mcamb ZDB-PUB-101101-1; (disrupted) la116Tg; vu19Tg + MO3-mcamb ZDB-PUB-101101-1; (disrupted) la116Tg + MO3-mcamb ZDB-PUB-101101-1
- kras (KRas proto-oncogene, GTPase): (disrupted) WT + MO1-kras ZDB-PUB-080825-27
- rbm24a (RNA binding motif protein 24a): (disrupted) zn1Tg + MO1-rbm24a ZDB-PUB-111027-38
- etv5a (ETS variant transcription factor 5a): (disrupted) y1Tg + MO5-etv5a ZDB-PUB-131112-9; (disrupted) y1Tg + MO6-etv5a ZDB-PUB-131112-9
- tspan18b (tetraspanin 18b): (disrupted) tspan18b<bns299/bns299>; y1Tg ZDB-PUB-190518-4
- igf2b (insulin like growth factor 2b): (disrupted) y1Tg + MO3-igf2b ZDB-PUB-090921-16
- pnn (pinin, desmosome associated protein): (disrupted) y1Tg + MO1-pnn ZDB-PUB-120727-18; (disrupted) y1Tg + MO2-pnn ZDB-PUB-120727-18
- rab13 (RAB13, member RAS oncogene family): (disrupted) s844Tg + MO1-rab13 ZDB-PUB-110520-2; (disrupted) s844Tg + MO2-rab13 ZDB-PUB-110520-2
- kdr (kinase insert domain receptor (a type III receptor tyrosine kinase)): (disrupted) y1Tg + MO3-kdr ZDB-PUB-070820-9; (process quality) y1Tg + MO2-kdr ZDB-PUB-121102-21; (disrupted) y1Tg + MO2-kdr ZDB-PUB-070820-9
- wnt2bb (wingless-type MMTV integration site family, member 2Bb): (disrupted) y1Tg/y1Tg + MO1-wnt2bb ZDB-PUB-111027-31
- unc45a (unc-45 myosin chaperone A): (disrupted) unc45a<tr12/tr12>; la116Tg ZDB-PUB-080512-6; (disrupted) unc45a<tr12/tr12>; la116Tg; sd2Tg ZDB-PUB-080512-6; (disrupted) la116Tg; sd2Tg + MO2-unc45a ZDB-PUB-080512-6; 1 more
- calcrla (calcitonin receptor like receptor a): (disrupted) zn1Tg + MO1-calcrla ZDB-PUB-080311-8; (disrupted) zn1Tg + MO2-calcrla ZDB-PUB-080311-8; (disrupted) y1Tg + MO1-calcrla ZDB-PUB-080311-8; 1 more
- adcyap1r1a (ADCYAP receptor type Ia): (decreased process quality) s843Tg + MO3-adcyap1r1a ZDB-PUB-120223-2
- enpp2 (ectonucleotide pyrophosphatase/phosphodiesterase 2): (disrupted) y1Tg + MO1-enpp2 (AB) ZDB-PUB-111024-4
- birc5a (baculoviral IAP repeat containing 5a): (disrupted) y1Tg + MO3-birc5a ZDB-PUB-070523-24
- nme2b.1 (NME/NM23 nucleoside diphosphate kinase 2b, tandem duplicate 1): (disrupted) y1Tg + MO2-nme2b.1 ZDB-PUB-140826-13
- wdr43 (WD repeat domain 43): (disrupted) wdr43<hi821aTg/hi821aTg> ZDB-PUB-090407-3
- tnfrsf19 (tumor necrosis factor receptor superfamily, member 19): (decreased process quality) s843Tg + MO2-tnfrsf19 ZDB-PUB-120223-2
- ism1 (isthmin 1): (disrupted) y1Tg + MO1-ism1 ZDB-PUB-091101-30; (disrupted) y1Tg + MO2-ism1 ZDB-PUB-091101-30
- utp15 (UTP15 small subunit processome component): (delayed) utp15<la1908/la1908>; la116Tg ZDB-PUB-111011-36

Further genes annotated to more specific terms (76):
mir30a mir30d tnnt2a hapln1b plk2b foxf1 mir125a-1 wars2 rnf213a slc39a5 cd93 fmnl3 nostrin plxnd1 angpt2b cavin2a s1pr1 hspa12b apoba cxxc5a lmln clec14a dab2 bmper syk
mttp dre-mir-731 rcan1a igfbp7 tars1 rtn4a mir17a-1 ryk tm4sf1 cxcl12b cxcr4a itgb1a appb sema3ab snord118a ptprbl notch1b cpn piezo1 zap70 gtpbp1l hif1an prok2 egfl6 nus1
hsd17b4 plxnb2a.1 prokr1a ccm2 nrarpb chd7 cdh5 nrxn1a twsg1b nova2 mir30e-2 nrarpa plxna1b rasip1 dre-mir-462 tbx20 dre-mir-30b eif3i sema3e adgrg6 tnfrsf1b dre-mir-30c gas6 metap2b myh9a
flt1

Phenotype: angiogenesis
Blood vessel formation when new vessels emerge from the proliferation of pre-existing blood vessels.
Identifier: GO:0001525
Synonyms: blood vessel formation from pre-existing blood vessels
Parent terms: is a anatomical structure formation involved in morphogenesis; part of blood vessel morphogenesis
Child terms with annotated genes: branching involved in blood vessel morphogenesis (9); sprouting angiogenesis (85); intussusceptive angiogenesis (1); angiogenesis involved in coronary vascular morphogenesis (1); glomerular capillary formation (1)
